Organism: Caenorhabditis elegans
Source: WormEnrichr library Coexpression Predicted GO Biological Process 2018
Set type: genes predicted for the term from their co-expression with genes already linked to it

Genes (180):
abi-1 acl-3 acl-6 acl-9 act-2 air-1 aos-1 app-1 ari-1.4 arl-8 asb-1 asfl-1 atx-3 bath-41 C04B4.2 C11D2.4 C17G10.1 C34C12.8 C36A4.4 cas-2 ccnk-1 cdc-25.1 cdc-48.1 cdc-7 cdd-2
ced-2 chin-1 coq-5 cpb-3 cpna-3 ctns-1 cup-15 cutc-1 cyb-2.1 cyb-2.2 czw-1 daf-18 daf-41 dhfr-1 dhhc-6 drp-1 dvc-1 edc-3 eif-2A erfa-3 erl-1 exo-3 exos-3 F25B4.7 F44E7.4
F52B5.2 F56F11.4 fath-1 fem-2 fem-3 fsn-1 gld-3 got-2.2 gpd-1 gpd-4 gtf-2H3 him-3 his-74 hmg-12 hop-1 hpr-17 hrpk-1 htp-1 hxk-1 ife-3 ima-1 ima-2 inx-22 kars-1 let-754
marc-3 meg-1 meg-2 meg-4 mei-2 metl-1 mex-1 mex-5 mex-6 mut-14 nmrk-1 npl-4.2 npp-19 npp-22 oma-2 ooc-3 par-5 pas-1 pas-2 pas-4 pas-5 pas-6 pas-7 pbs-1 pbs-2
pbs-3 pbs-4 pbs-5 pbs-6 pbs-7 pfn-1 pgap-1 pgk-1 pgm-3 phb-2 pie-1 plin-1 plk-2 popl-7 pos-1 prdx-2 prel-1 psf-1 puf-3 puf-5 puf-6 pyk-1 pzf-1 rab-6.1 rad-51
rad-8 ran-1 ran-3 ran-4 rars-2 rei-1 rheb-1 rml-1 rpn-1 rpn-10 rpn-11 rpn-12 rpn-13 rpn-3 rpn-5 rpn-7 rpn-8 rpn-9 rpt-1 rpt-2 rpt-3 rpt-4 rpt-5 samp-1 sgt-1
sip-1 snpc-1.2 sod-2 spn-4 spr-2 sqv-7 srdf-3 sucl-2 sun-1 swah-1 T09F3.2 T13F2.2 tbp-1 tdpt-1 uba-1 ubc-9 ufd-3 usip-1 vacl-14 vps-26 vps-29 wee-1.3 Y57E12AL.6 zif-1 zipt-1
zipt-11 zipt-7.1 ZK632.12 zwl-1 zyg-11

Gene list: protein catabolic process (GO:0030163)
